# CREB3L4 (cAMP responsive element binding protein 3 like 4)

Organism: Homo sapiens
Source: ChEA3, GTEx co-expression library
Content: the 300 genes whose expression follows the factor's most closely across GTEx samples

Co-expressed genes (300):
SPDEF, NKX3-1, FOXA1, ACP3, KLK4, SLC45A3, KLK2, HOXB13, ANO7, MLPH, KLKP1, KLK3, RDH11, TTC6, TMPRSS2, CHRNA2, LINC01926, ZNF761, AZGP1, STEAP2, TPM3P9, SLC30A4, POTEH, C19orf48P, LMAN1L,
ARFIP2, POTEG, OR51E2, TUSC8, POTEM, PRAC1, PCAT18, CPLX3, CBR3-AS1, GCNT2, PNPLA7, AMD1, ZNF827, RLN1, FOLH1, SORD, SOCS2-AS1, TRPM8, LSAMP-AS1, HOXA11-AS, ZNF613, PRAC2, NEFH, LINC01297, FBXL8,
ARHGEF38, PAK1IP1, XBP1, PCAT4, CFAP69, ELK4, ARHGEF38-IT1, SGSM3, CYP4F30P, RCAN3, TMCO4, DMXL1, SERHL, RHPN2, GAPLINC, CPNE4, HMG20B, NUMA1, CRACR2B, NANS, ARHGAP8, TMEM141, CORO1B, NCAPD3, NEDD4L,
LRRC26, CANT1, FAAH, TRPV6, ZNF350, SLC39A6, ZNF587, CBFA2T2, TTC39A-AS1, RASEF, MON1B, ELAPOR1, TRIM68, RABEP2, C9orf152, FAM111A, PCGEM1, KCNN4, GALNT7, PLPP5, HERPUD1, ALOX15B, SYNE4, PAK4, ZKSCAN1,
GOLGB1, LINC01659, SLC44A4, METTL25B, ALDH1A3, KRTCAP3, DUXAP8, RAB6D, WNK4, BIK, ARRDC1, BAIAP2L1, ARSD, PART1, HMGXB3, ZNF789, GRHL2, AP1B1P1, CRACR2A, PICK1, SEC16A, CREB3L1, TMEM63A, TMC4, MIR200CHG,
NPY, TRPM4, TMEM198B, ZNF875, NSUN5P1, MOGS, CYB561, NLRP8, C8orf82, SLC35H1, LINC01213, SPINT1-AS1, SRSF6, PATZ1, CCDC125, RUSF1, PRIM2, GLB1L2, TSTD1, TBX3, PCAT29, COG3, ZNF282, CDK3, ENOSF1,
LINC02171, TM9SF3, PDE11A, DUS1L, FZD10-AS1, SH3BP4, SIDT2, ZNF552, USP43, CDH26, TXNRD2, ERGIC1, ABHD11, IRF3, LRRC75B, C11orf52, GATA2, RPL18, SP8, CD46, TMED3, GALNT6, ZBTB42, OVOL2, ANAPC2,
CTDSP1, ARMCX5, CENPN, TBC1D8, SYTL1, RFPL1, CDK5RAP3, OFD1, VPS54, GREB1, ANKZF1, ZNF75D, ZNF816, SSH3, LINC00161, CENPX, EBF4, D2HGDH, RPL11, FAM174B, THUMPD1, VMAC, POU5F1B, GMPPA, HEMK1,
ABCC4, COPG1, CTPS2, PI15, MESP1, TRAF4, ZNF589, NAAA, TM4SF1-AS1, IL17RC, SCUBE2, NHSL3, YIPF3, SUMF2, CLK2, LHFPL7, FLNB, KCNH6, SNORD88A, RPL10A, TCN1, POTEE, CDC42EP5, ERP29, PLPP1,
ZNF813, EEF1D, HEXD, FAM111A-DT, RPL8, SHROOM1, CHD3, TRPV4, CFAP44, DSCAM-AS1, RBM39, PCOTH, KMT5B, EDF1, SPICE1, SOCS2, AZGP1P1, CCL28, JTB, STYK1, RBM47, EEF1G, LINC02297, QARS, ARLNC1,
RPS24, RGL2, RPS9, RPS5, NOP53, EIF2B5, TTC17, FOXP4, RACK1, KHDC4, CDAN1, LARGE2, CPAMD8, TMEM87A, TNK1, NEIL1, TUT1, AP1M2, H2BC5, NSMCE4A, PLXNB2, RPL10, MALT1, AR, KRT18,
C6orf58, KDM4B, LRRC14, RPL7A, NPDC1, DDX39B, MIA3, SLC39A7, TMEM87B, PIGO, ELMO3, AFDN-DT, SMCO4, DUSP16, IDUA, COASY, COG7, SRPRA, HOMER2, GLYATL2, RPL41, ZNF33A, BACE2, EXOC7, GLMP
